# chlorotrianisene

Organism: Homo sapiens
Source: DSigDB
Evidence: ChEMBL activity

Targets (1):
- NPSR1 (neuropeptide S receptor 1): Potency 7943.3 nM
